Gene set: PMC3119709__F1
Species: Homo sapiens
Database: Harmonizome dataset PFOCR Pathway Figure Associations 2024
Description: Macrophages as a Battleground for Toxoplasma Pathogenesis (Pathway Figure Optical Character Recognition, )
Study: PMC3119709
Link: https://pfocr.wikipathways.org/figures/PMC3119709__F1.html
Set type: pathway
Association: protein-pathway associations extracted from figures in published literature
Measurement: association by literature curation

Genes (7):
ARG1, STAT3, IL23A, CSF2, SOCS2, STAT6, IL6
